Phakomatosis pigmentokeratotica
Homo sapiens, Orphanet rare diseases and associated genes

A rare epidermal nevus disorder characterized by the association of speckled lentiginous nevi with epidermal sebaceous nevi, and extracutaneous anomalies.

Identifier: ORPHA:2874
Parent terms: is a Malformation syndrome with hamartosis; is a Rare genetic nevus; is a Rare nevus

Associated genes (1):
- HRAS (HRas proto-oncogene, GTPase): disease-causing somatic mutation(s), PMID:23337891
